Organism: Danio rerio
Source: Alliance of Genome Resources curated wild-type expression
Aspect: zebrafish anatomy

Genes expressed here (4):
- fgf8a (fibroblast growth factor 8a): (Segmentation:14-19 somites, RNA in situ)
- rap1b (RAP1B, member of RAS oncogene family): (Pharyngula:High-pec, RNA in situ); (Hatching:Long-pec, RNA in situ)
- rfx2 (regulatory factor X, 2 (influences HLA class II expression)): (Segmentation:14-19 somites, RNA in situ)
- sb:cb101 (sb:cb101): (Segmentation:14-19 somites, RNA in situ)

Structure: floor plate rhombomere 8
Floor plate that is part of the rhombomere 8.
Identifier: ZFA:0000765
Synonyms: floor plate r8; floorplate r8
Parent terms: is a anatomical entity; is a multi-tissue structure; part of rhombomere 8; part of floor plate rhombomere region
